# ETS1 (ETS proto-oncogene 1, transcription factor) (part 4 of 4)

Organism: Homo sapiens
Source: TFLink, small- and large-scale evidence

Targets, continued:
KCNE3 PPP4C ANKRD20A3P FAM117B RRP7A ABITRAM NDNF TGIF2 MAP3K5 DOK7 CX3CL1 PITHD1 IGFLR1 MYLK3 CDCP1 METTL1 ZNF497 LATS1 DOP1B SYNJ2 SUPV3L1 GALNTL5 PICK1 KLHDC1 UBAC1
ATF1 C5orf63 ZFAND1 COG4 SUMO3 AMBRA1 KIF24 DRC9 GRAMD1A SIGLEC6 RIMOC1 UBAP2 ATXN10 POMK COL4A5 SLC4A8 EFEMP1 TDG MAP4K2 S100A12 PYGL PLIN3 CXCR6 ZG16B DUS3L
ANKUB1 DOK4 SMARCC2 TMC7 SLC25A17 MTX3 HSPA14 CDCA5 INSIG1 EML4 NCAPD2 LY6G6C FOXS1 GRIFIN SSB MDFI PDE3A TNK2 ITPKC SERPINA3 ABCG4 KCNN2 ZNF770 LDB3 TRAJ12
NSD3 ARHGAP27 DCT VPS8 CNIH4 ANKRD23 NTHL1 CDH13 MYCBPAP HEATR3 ACAD9 DNAJC25-GNG10 SIL1 NEIL3 BRF2 SYCE2 IL13 CXXC4 HOXC9 HOXB8 FBXO27 PRIMPOL SLC2A12 AGO1 TOMM20L
RAD51D C10orf67 OR10H1 MAP3K2 STK32A TMOD2 NADK DIRAS3 GRK3 FAM86C1P C2orf76 ENY2 TEX12 LOC645967 SMIM10 ETS1 ELK4 NTF3 NNAT SHC2 NEK5 GALNS DMRTA2 LSR BAG6
BTF3 LEMD2 ZBTB18 MIEN1 SSUH2 IVNS1ABP CKLF LMF2 WWC1 CACTIN NELL1 RAB33B FCRL4 GFOD1 TNRC6B CHCHD6 RUSF1 RAPGEF2 ZNF570 PAMR1 SLC38A1 TVP23C ZNF358 TRIM33 TSPAN4
PDHX ENTPD3 KCTD5 ANKRD54 ERCC5 DPPA2 LAD1 RPL27A TMEM115 CDKN1B HOXD3 UBE2F XYLT1 FGF5 PRDM14 SELENBP1 ID2 OSBPL9 CASP4 WDR76 SMIM1 SYT2 FAM168B LY75 FBXO4
METTL8 ASAP3 TMEM14C HSPA4 POLR2H ALKBH3 MCTP1 COL6A1 TMEM128 AQP9 ADAMTS7 ME1 BORCS8 MRPL55 ELMO1 ZNF761 FAM204A MGAT4A TCP11L2 TRIM38 RPL36A-HNRNPH2 CCNP RCHY1 DECR2 SFXN5
TMEM267 GVQW3 ALDH3B1 DKKL1 ZNF788P KIAA1671 KIAA1755 CHCT1 LRRC4 NPIPB15 SNTB2 PRICKLE1 RASGRP1 NME7 XRCC1 PRX SEL1L USF3 RBKS WWOX GORAB QSOX1 NPL KCTD16 COPS6
ZNF22 SPCS2 MT1F ALKBH5 SBDS SLC12A1 C1RL EIF1B LYST ITGB2 TLX1 PLEKHH2 RPP38-DT MIS18BP1 TNIP1 ZNF781 PPTC7 EID2B CEP72 LHX4 PLEKHG4B MED14 CDKN1C PAK4 PGLYRP4
NENF ZNF793 CDC42EP2 CNTNAP1 MMP17 FCHO1 PLD4 PPP5D1P PPP2R3B CPS1 SYNE1 DDX28 SMARCA1 CREBRF SSC4D NASP DERL3 NUBP1 TMEM44 STX3 TLCD1 PPIL2 PSMA4 IFIH1 C5orf52
TCTN1 KPNA5 GNGT2 BTLA MOSPD2 VPS33B KIT ARID3C ZNF750 GNB5 ANO4 DNAJC15 PCBD1 TP53 TMEM134 RBMS2 PEX11B TSGA13 CCDC39 RSPH3 ATG16L2 NLRP12 ZNF774 CCNO TIMP3
GTF3C1 HSPB6 CD8B CMPK1 GFPT2 SUPT6H FABP5 PRDX4 CTNNA3 ZNF518A SREBF1 LRATD1 CORO1C MRM1 BDH2 SOX13 GLIPR1L1 TLE5 DCP1B NFAT5 DNAJC1 TSSC4 PARVB PRPH MEIS2
RAPGEF3 ATXN7L3 PHC1 VPS18 IFITM1 TBATA ADAMTS1 CCDC50 ZNF264 PNP ZNF404 ITPRID1 YPEL5 YES1 PLEKHB2 U2SURP ITSN2 DGCR2 DPH7 NTAQ1 HRG ZNF561 C11orf98 GRM2 ZNF837
MAP3K20 SUPT20H EXOC2 NARF CD2 NKIRAS2 MRPS18B MPL ANKRD13A ZSWIM8 CACNA1I WDR24 PCLAF CAPN1 BRINP2 CYP2U1 LSAMP CCL20 PLXDC1 ZNF576 TEX101 DLGAP5 TMEM98 NGFR NT5DC1
MRPS21 SQSTM1 HIP1R FKTN PRSS8 RAD9B SMPD1 RNF151 TRAF1 EVC2 RUNX1 MEF2B DYDC2 PPP1R35 EPB41L5 SSX2IP ITGA11 CIART UBR1 ZNF711 SLC18A1 CXorf65 KANSL1 TRAV13-1 CLIC4
ASPDH DNAJB8 ZNF287 NID2 ITM2B TPPP3 TEX46 ALG1L1P BPI TICAM2 INPP5D UPF1 ARHGAP1 SMAD9 RNF2 SF3B3 STX16 GK PRKCG CDCA2 OPN3 ANKS3 SULT2B1 TAF6 LMTK2
TMEM127 KCNK3 GATC VSIG10 PPDPF IER5L ATRIP ATP6V0E2 DRC7 TUFT1 FXYD5 PHKG2 ANKDD1B ABCC9 SRSF3 SBK3 ARL5A BBS9 DROSHA DMAC2 SPCS3 CALM2 ACTRT3 AOX1 RDH5
MUC2 SPATA19 ASXL1 TBX2 MYL3 GOT2 HACL1 MED28 CHD3 LRRC40 RNPEP FKBP1A BRF1 ERC1 PTGES3L PCBP3 LRRC70 SPG7 ENTREP2 RPUSD2 ARPC4 HAP1 GSTT1 CA5B SACK1E
TMEM63B TSEN34 CRYGS S100A2 PRADC1 FH NCF4 PGAM5 SLC2A8 OTUD4 ART1 PACS1 ERP27 FAM178B GNG4 OTOA GPATCH1 RPS10-NUDT3 CDK7 GRIN2D SEC23A FGF1 NOB1 N4BP2 ZNF710
IGLV1-47 ICE1 CMTM8 TMEM74B SERGEF METTL26 GULP1 NXNL2 IZUMO2 AARS2 BPGM FAM171A2 TACC2 CHST8 SRFBP1 DPYSL3 ZNF724 KIF21A ULBP1 RUNX3 NR4A3 ZNF490 FOXC2 AKR1D1 POLR2A
SHE IFT46 NAAA FADS1 SLC39A3 LEKR1 MCTS1 KLRG1 GLIPR1L2 LRRC24 HTATSF1 GRAP2 PTGDS GLYR1 UBC P4HA3 EFTUD2 RNF150 C1orf52 ZBTB26 MCM6 GET3 DDX60L HECW1 ZCCHC17
TAOK3 CLDND1 BORCS6 PSEN1 UCN3 KLHDC4 PAAF1 ANKRD34C DNAJC3 ATP6V1H MT-CYB NEU4 CCDC88C PLK2 FSTL5 C8orf33 PSMD4 HNRNPC FKBP9 MTMR11 PSAT1 RNASEK SLAMF8 WSB1 SNX20
MIR9-1HG MCFD2 TMEM255A FAAH2 MOSPD3 PCDH15 OSTC EXOSC7 POU4F1 RAB3B NUTM1 PPP3CC RORC COX5A IGSF9B MAP3K8 ZNF28 GALNT13 FBXO32 CPD NDRG2 PARP11 MAEL CRACD C20orf141
DCUN1D5 PRR5L FAR1 ELP2 CLDN5 NUP133 PDSS1 CHCHD1 NCAPG SHISA4 DDRGK1 PPP3CB ABCA7 PAFAH2 RBL1 LDAF1 OXCT1 SPTBN1 ACP3 PIK3C2A UBR2 UBXN8 KIF18B WDR74 CHM
ABCF3 VPS11 OR2AJ1 RIN1 HMGCR CIAO2B RNASE4 RUMY1 UGT1A6 PUS3 NKAP NETO2 MORF4L1 PSMC1 NOP14 B3GALNT1 SPRYD4 CPAP WRN COX4I1 WEE2 AIG1 APOA2 GLIPR2 CDC34
AMDHD2 CRYGN STARD4 PIM2 UBE2C CD82 ZBTB8A ALX3 REV1 HSF2BP AKAP5 AP4B1 GGACT DDX18 ACER2 LAMA5 MYO1B KRT20 TIMMDC1 ARF6 DDC TMEM233 COL12A1 PTTG1IP GJC1
ZBTB32 MYL11 COL26A1 ZBTB2 CNGA1 GPAM MFSD2A ADGRG3 HRH4 PRDX2 PTGR3 ATP2A1 ATG4C TRIT1 FBXO2 DNAJC10 ZNF682 GINS3 RHBDF2 ZNF415 BDKRB2 SLC25A18 MRPL42 TMEM266 TMEM52
TNS2 PUDP UBA6 ITPRIPL2 DGKD GUK1 BMERB1 WDR86 SLC46A1 STXBP1 ABHD15 HUWE1 FBLN7 JUNB NUP210 RSRC2 E2F8 NFIX CABLES2 SPATC1L NOLC1 TOR3A UQCC2 PRR35 PRSS54
NECTIN4 ATXN7L2 PRDM1 SAA1 ZC3H11D UBR4 LANCL2 BRCC3 CDX2 MTX2 RPS15 RRAS UBQLN1 TCOF1 NCR3LG1 RFXANK SAMD14 C22orf39 ELAPOR2 ZFTA ZMAT1 KCTD21 PLEKHH3 C1orf53 MICALL2
CNEP1R1 TMEM87A SMARCD3 IL17RA MRPL16 CCL18 PRRT1B RPL19 SLC28A1 IL6R DORIP1 PSKH1 FGFBP1 MLIP BEX1 HERPUD2 PRPF3 ITGBL1 VSX2 RBAK MIA3 PXT1 SKIC2 ZNF37A POLN
CCER1 BPNT1 EHD2 RIOK2 CDIPT LARP1 TMEM263 OCIAD1 RPL17 ATP8B1 SLC48A1 RAD51C TMEM94 SEC24A USF1 CLEC2B NOXO1 OTUD6B TCEA1 PTPRU ANKRD13C GCGR TNIK TMEM232 GSTM1
ZNF790 GLRX5 SLC38A8 FOXA1 VAMP4 FBXO33 WNT8B FCHSD2 ADRB3 FBXL15 SCUBE3 NHLRC2 KLHL17 LRRC8A NGB BTBD3 TMEM102 ADAM15 TGFBR2 SLC2A13 SRSF5 WWTR1 MATK ATP13A1 ID1
ZNF524 SAMD3 ATRX ZNF732 ANKEF1 SLC35G3 RAB20 DERPC LLGL1 FUZ UGT2A3 TMEM160 LOC112694756 IL2RA ZNF624 TSKU ANKRD46 SMIM22 GPR137 ALDH1B1 LYPLA2 YTHDF1 CBLL1 ACSM4 PHF21A
KLHDC7A QPCT CRELD2 CA8 C9 AFG2A LRG1 EIPR1 SPP2 MYO7A TIMM8A FBXL20 NBPF15 RNF180 RMND5A JMJD6 APCDD1L MTA3 ZNF362 PRICKLE2 GCHFR PALLD RABGGTA OSBP AAMDC
SGMS2 MKRN1 KALRN CYB5D1 SETX WDR36 SPEF1 ODAD2 EPS15L1 TRAJ29 PARN CENPX VIPR2 NCAM2 DSCAM DENND6A VDAC3 GTF2H4 TIGAR RHOBTB2 TNS1 LDHD ZNF628 CCSER2 MARK4
DECR1 RBM14 IRGQ PDIA5 GSDMD CCDC51 IL17RD CACNA1S HS3ST5 TTC23L FCN3 KAT2B ZFHX3 CDC42BPG CLTA CCDC7 STAR CD3E ZNF234 PARP9 KYNU C1GALT1C1L IRAK1 MAGEA4 RPS28
TCF20 WFDC2 SAAL1 STRIP2 IKZF4 CCDC6 PKD1L2 PPP1R12C ROBO4 CSF1 EDDM13 FUT1 FAM227B TMEM220 GORASP1 HAUS7 FAM9C GART HGH1 PPP1R8 MC1R RFX7 MCC GRIN1 LXN
OSBPL6 SYBU CMKLR1 MORN2 KRTAP3-1 PRXL2C CHTF18 LCORL RRM2B PIDD1 CENPH VPS37C C6orf141 SLC16A3 TTC8 EBF1 SRCIN1 SLC30A1 AKAP7 PYGB MFAP3L RPRD1A CACNG8 SLCO5A1 FAM184A
NEMP1 TARS1 RAB3IL1 TMCC3 GTF2H3 LRP8 CAVIN2 TIGD2 TRPC4AP CGAS ACE SBK1 TAGLN CDC40 ZNF284 MGMT PROK2 IMMP2L SH3RF3 WSCD1 FGD5 LINGO1 KNDC1 KPNA6 INIP
TUBB1 TRAPPC14 CCN5 SGK2 KMT2B CBLC FKBP11 PACSIN1 FUNDC2 NFE2L2 ENPP5 TMEM14B MPP7 CTR9 BLOC1S6 IL18BP FBXL2 LRRC1 MCHR1 CYTH4 POLRMT SLC26A11 PRSS22 CHMP7 BEND3
THNSL2 NT5DC2 MYO1F SH3PXD2B LYPLA1 PRIMA1 CCDC24 ABCC4 SNAI2 ARPP21 STAP1 CLPB ARL8A AKT1S1 CIAO3 TMEM35B SLC35A2 MYCBP2 RPL13A TRMT9B LBH GPKOW ACOT6 SLITRK1 HOXA5
ESRP2 MST1R CYFIP2 PDZK1IP1 TMEM100 CAMKV DCAKD ZNF593 RTL8C EXOC6 CMTM6 BMP1 TYMP TXNDC16 SYK TMEM219 MED23 ABCA3 DNAH3 SKA2 PIGH CARD9 EPS15 ARIH1 MRM2
SLC51B ZNF787 SH2D6 HERC1 ZDHHC14 C8B HPS5 PCM1 PIGM GLMP SFXN2 ISM1 SYNE3 PPFIA4 CASP7 MAP3K4 CGB7 REEP6 PTGIS STX1A USP19 SRSF1 PARPBP FZR1 ETV4
DDX56 TRPC5OS CIMIP2B NBPF9 FBXL8 DNAJC2 ZNF513 GOT1 MBD2 LPCAT1 MDP1 NEK2 SENP2 RCBTB1 RAB28 ZNF460 NPY FGF14 CTNND2 IMMT FABP2 CEBPZ PARM1 CNOT7 MOV10L1
ANKS1A SLC22A17 TEX30 ZNRF1 FDX1 NAA16 PGAP1 GPR63 COX7A2L GPX4 ZBTB14 SLC35E2B ERBB4 C8orf44 GPR155 DAAM2 CHI3L2 RFTN2 FAM3C LRRC59 FBXO28 TGFB3 VN1R2 RPL29 NSUN6
SCAMP1 MVP DLG2 UBE2U ZNF343 FEV ZNF687 TBX21 GTF2H5 GSS ECI1 SH3BP5L RABIF GCC2 ZRANB2 CNBP HSD17B6 OPA3 PARS2 PPP1R13B CES3 PTP4A3 C10orf71 MCUB SFT2D3
C6orf136 EME2 SMARCAL1 SSBP4 TM2D2 OSTF1 CPLANE1 MIGA1 ATXN1L ITGAM CCDC107 PUM1 ZNF610 XRN1 OPTN CAPS2 SEMA6C YPEL3 BSG SPIN1 PRSS42P WNT5B TMEM92 SSC5D HOXC13
ROM1 CDHR2 MGST3 MZT1 MRPS14 UCHL3 RHPN2 SLC40A1 NCBP3 STAC3 CLCA2 FEZ2 AMPH TMEM45B PIGZ TRMU NIPSNAP2 YIPF1 DBNDD1 TKTL1 DLX5 MLLT3 CTDSPL2 MED1 TRERF1
TEX14 ZNF251 CSAG1 HMG20B FAM111A CAV2 NME5 ERLIN1 HACD4 SRP19 ZNF101 GCK GPR15 HES1 LRCH3 SECISBP2L RNF24 KCNJ5-AS1 LTBP2 ZNF398 CCDC137 EIF3A RMDN1 POP1 CCDC127
SGK3 ILK PWWP2B TSNARE1 MAP2K7 COX7A1 PMS2 DUSP1 ZSCAN31 LSM3 AP4E1 PCDH8 PCDHGA11 RPS19 SGSM3 UFD1 CDCA7L CLTCL1 ZCCHC4 KCNG1 ANAPC11 LSG1 WDR11 DENND2B IARS1
ANTXRL CEBPG NTNG1 NIFK CPXM1 TTYH3 LAMC1 TIMCC KIN LY9 DNAAF1 IVD FNDC9 ATP5F1A SH3BP2 IFI44 LEPROT ITGB3 ZFP90 SEC61G FBXO30 SLC19A3 TFDP2 OASL LRBA
MTLN LY6H SLC43A3 FLRT1 CRYBA2 THAP3 SETD1B KDM4C GTSF1L RAD17 PIK3C3 PDK4 GAPDHS CARNS1 LEAP2 ST3GAL6 RPS13 NUP54 OLFML2B CD247 ZNF433 TM4SF19 LIMK2 ZNF583 MED29
FBXO43 SLC4A4 HPX PAIP1 MT1H PCF11 MRPL34 SLC19A4P AHR RCL1 DNLZ ANKRD6 AGBL5 ATP6V1C1 PPM1D OLFM1 SPAG4 POU2F1 SCRG1 TNR MAP2K1 TAF1B BCS1L BKGD SLC38A12
PGK1 ADGRF3 ZNF214 POLD3 EIF3J SLC29A3 PPP2R5E ALOX12 ZNF831 MXI1 TTC19 F3 RPRML MRS2 BTBD19 HTRA2 TELO2 DBX1 FLT3LG GTF3C3 RIIAD1 RGL2 SLC1A1 PROP1 USP2
OR4B1 TNRC6C DDX11 TRAJ43 DPY19L1 WDR48 ECHDC1 ANO10 RINT1 ZNF644 LDHA DEFB121 NBL1 SMAP2 C1QTNF3 APC2 PEA15 COPG1 VPS50 ABCD4 RALGAPA1 EDC4 NLRP14 ARHGAP19 TIMM23
TRIM56 NOX1 SIRT2 ARFGAP1 ENGASE APOOL HYAL2 TAP1 THBS3 METRN FBXO41 SNX16 HLA-B CHTF8 HLA-F HOXB9 BTG4 NR1I2 KRT73 CMKLR2 DEF8 SAR1B SSBP1 PTPN5 GDF1
LBR HESX1 CDC42BPA PPIA TMEM71 ZNRD2 C2orf68 EPM2AIP1 CASP9 TRIM6-TRIM34 GPAT4 IL27RA TRAJ6 CECR2 ANKRD49 MAGEA12 CHD2 TP53INP2 NAGA SEMA3D ANGPTL6 GSPT1 CSMD2 PCDHGB6 NCOA3
PIK3C2B TMIE C7orf33 RAB6B ZNF394 EDEM2 DVL1 BARHL2 GSTA3 AURKB ASB7 CACNG7 ALS2 TRIM32 GRB2 MINDY4 UQCRB ERLN TACC1 RSPO2 TRAJ7 ENOPH1 CD99L2 GPR21 KREMEN1
RCN2 RAB11FIP2 HOXB4 UFSP1 PEDS1-UBE2V1 ANXA5 TULP2 PRSS27 ANKRD13C-DT PNPLA1 PSMB2 UBALD1 MTFMT ALG6 FMO5 PDCD4 CLK2 SELENOS ANXA11 FAM53B GARRE1 SLC30A7 SEPTIN4 TMEM242 OR2AG2
PATL1 BNIP1 NUTM2E DPYSL5 COMMD9 NAE1 ZNF668 ITGAL HSPA2 LONRF2 MAL2 EDN3 TCAF1 DIPK1A SPNS1 ZNF202 TEX264 CSMD3 UBE2Q2 YBEY LIMD1 ZCCHC7 SOX6 SMIM10L2A RAG2
DCTN6 ZNF235 SRD5A2 LSM5 MYH7B FAM47E HTATIP2 CDC27 MAP4 ERLEC1 RIOX2 BCKDHB LRRC63 PHOX2A XTBD1 CPLX1 C14orf93 EFHD1 DPF2 SMIM8 CRTC2 LARS2 TENM3 PITX3 ATP5PD
RRBP1 F11 HS3ST3A1 TRAV14DV4 FBXO5 ZNF565 NIPSNAP3B HERC3 GLP2R HNRNPUL1 RFC1 GBP3 CYBRD1 SYMPK DKC1 TCF19 TFB2M NAIF1 ATP5MG TRIB2 OXR1 TRIM3 TREH LIPF DUSP10
PREX2 NOL4L ERCC1 INHBB DNAJB2 UNC5D RTKN FSTL1 BTN2A1 TRAJ59 CALHM1 RPGRIP1L SPDYA SYNC EFCAB14 PLCD1 ATP5PO SMDT1 EPOP H3C1 CEP76 CT45A10 EXOSC8 SETMAR IDI1
F2RL3 PJVK DHCR24 KRT6C NAA30 MMP23B GPBP1L1 ENTREP3 RMC1 PPP1R37 TMX1 SHCBP1 ARL2 LRRC17 CISD2 CYSLTR1 KRT10 SLC39A1 UBE2L5 HCN3 PLXNA4 SKAP1 SNRNP27 NEK10 CCDC142
SLC52A1 STAT6 PMM1 SNW1 PHF6 CHRDL2 VKORC1L1 RPL3 GPBAR1 ALDH9A1 LSM10 TENT5C ADISSP APOL1 TAFA4 OR2H1 TOMM5 NCOR1 BRIX1 CRB2 C19orf12 SAFB2 ABTB1 RGS12 C20orf204
NUP107 KRT85 MAPK8IP2 ARHGAP24 GMEB2 AHSA1 UGT2B4 IL17D GPD1L ZFYVE16 GZMB STXBP2 ADGRB3 C15orf62 NHS RPRD2 ECD COX11 HSPA1A PDLIM5 C1orf159 DAPK1 HOPX CCDC71 KCNAB2
PRM1 RHEBL1 GTPBP2 GSK3A ATXN7L1 FFAR2 ITM2C ERCC6L2 RPUSD1 HCK XKR7 STUB1 EEF1E1 MSH3 NBDY WDR18 PCOTH GAREM2 DELE1 ST6GALNAC4 CYFIP1 EHMT1 SOCS2 PLEC ZNF558
SMARCA4 SS18 TBXAS1 ANKFN1 NR6A1 BBS10 LUZP6 TMEM64 GTF2F2 LDOC1 NAT9 TMEM208 HINT3 VWCE SOX1 ZNF699 TCHP GIN1 THEMIS2 MAST1 VGLL2 SIRPB2 CCR7 ECM1 NEIL2
DHX33 HELLS RUBCN ZIC3 CYGB SYT8 B2M MCEMP1 PTAR1 TJP3 FAU SLC9D1 TM7SF2 CTXN3 ZNF83 ANAPC2 TPGS2 ACADM ADAMTSL1 LRIF1 TMPRSS4 DCAF17 TRIM11 CCDC59 ASH1L
CDC25C TMEM97 RAI14 ADRA1A MAD2L2 MASP1 C1orf122 CDC6 KIF20B ZNF280C SPATA6L PCID2 PPP1R14C NKX3-1 CD22 PCDHGA10 PGF GMPPA PTPRA SFRP4 CFAP69 GRPEL1 ZC3H10 IFT20 MAD2L1
LPCAT3 GEMIN8 NEIL1 FAIM UVRAG EHMT2 YY1AP1 CCNT1 MEIOSIN AIMP1 RAB3D ELP1 IKZF2 GOLIM4 DEXI SH3GLB1 TUBA8 ITCH ANKRD36B FNBP1 RNF182 ABCA1 EDC3 SEMA4G PCDHAC2
TNFSF12 CHD7 SCCPDH CENPS-CORT DDX1 FAM149B1 RUNDC1 AP2M1 C3orf62 SERBP1 DPY30 MRPL38 ZNF215 GPT2 TRAPPC12 TRBJ2-7 EML6 SUPT5H EFCAB8 ADNP APRT PDCD6 STAG1 LIPG MTAP
CYP2W1 POLR3F SHLD2 LINC02898 CLTB OTULINL AKR1A1 LLGL2 RARS2 DCUN1D4 C2CD4C NBEA TSPAN12 WASHC4 PSMD1 CYB5R4 PRCP CAVIN1 YBX1 ZNF302 SNU13 HSDL1 ZDBF2 AURKAIP1 GON4L
ACTL7A BEND7 GAB2 RPRM UFSP2 ZNF250 ZNF267 SNCB LURAP1L PRXL2A PTPRZ1 FAM53C TEX48 LGI3 FKSG54 PAX5 ZNF142 PITPNA CHRNA5 ATP6V1B1 WDR45B C11orf97 NDUFS2 PRKAR1A KRT78
RAPGEF1 DIO1 LAMA4 DENND1A IPO4 COL4A2 TUBG2 FAM86B1 HNRNPH2 GIMAP1 IGHV1OR15-9 PAK6 CCT3 SPATA4 KIFBP PHACTR1 PRDM4 LCT PAQR4 DDX39A CDK5RAP1 SPTBN2 AMPD3 BAK1 HFE
UGDH PEDS1 APLNR AGPAT3 FAM131B THAP7 GTF2I SLC22A16 ISL1 USP16 DBP BRMS1L SHB FBXO25 OAF MAPKAP1 CFAP418 DNAJC25 RNF39 DPYD CAMK2B HYAL3 DNAJB7 RBM7 SNAP25
DYNC1H1 PNMA2 PSME3IP1 KDELR1 ARHGAP17 MDGA1 HDAC4 RAB11FIP1 TXNRD1 H3-3A SAP30L ZNF525 SLC24A1 ZC3HAV1 DDX41 NFIA CSF2 MRPS15 CCDC106 LMX1B PNN BHLHE23 MAEA ALMS1 LINC02961
TXN2 PWWP3A PHOSPHO2 NKIRAS1 CAMK2N2 ABHD5 NSL1 DEDD2 DERA GLRX2 FEM1A ENOX2 LTBP1 CABCOCO1 SESTD1 PPM1F ZNF598 HPN TMEM216 RARA ATP6V0D1 RABL2A SHOX2 SEMA3F ATP5MC2
WASL TRUB1 ZNF652 TPRKB MORC2 ESS2 MTERF4 KIRREL1 CLDN2 NUDT15 QDPR TTC21B IGLV2-33 CXADR DYNLT2 COPS2 ZNF860 RGS7BP TIFA CCT2 HSPA9 CNPY1 TXNL4A RANBP17 LEPROTL1
RABGGTB CHUK KIF15 FBRS GAB3 MPP3 GFAP LRRC43 FGF20 MEGF8 SP9 GARIN4 SYNPR MSRB3 ANKRD28 BCL2L13 ZNF436 FEM1B ACY1 CD180 GLYCTK TTN RUSC2 ZFR MUTYH
ASCC2 ARK2N KCNJ2 BACE1 DLX3 CMSS1 PMM2 LBHD1 HADHB ROPN1B HDX KIF5C DBNDD2 FAM156A PMEPA1 SULF1 SETD7 TXNDC9 RTEL1-TNFRSF6B SFXN4 PRKAA2 HBEGF ZC3H4 NIPAL3 D2HGDH
CFL1 PPP4R3A FSBP USP39 ZNHIT3 TYMS SNX15 RNF122 ZC3H7B PHF14 KL ZNF446 MAN2C1 NDUFB4 SPTBN5 ADORA2B ASPHD1 MAN1C1 ECHS1 NDEL1 CYCS CYTH2 POGK KCNQ1 SNPH
CPSF1 PPP1R15A PAK1IP1 RBM41 SLC23A3 CHAC2 TOMM40L MYL5 MITF DHX16 GSTCD TESK1 KCND1 FBXO6 NFKBIZ FGF3 POLD2 TYROBP C16orf78 TOM1 SCGB1D1 SIRPB1 ART4 MRTO4 ASB8
AKAP17A CYP4F8 GPATCH11 SMC2 GPR143 PRRC2C ABCB9 CDRT4 VPS13C PHF5A ZSCAN25 ABCA2 EMC1 PEX19 RABGAP1 GABARAP NBPF19 ADGRE1 MOB4 CFAP65 GABRB3 FAM171A1 ERV3-1 CSNK1E PPP1R18
AREL1 PIGK SMIM43 MNAT1 UTP23 IGFL4 CDK8 WNT1 NSUN3 NYAP1 CFAP58 STARD7 RNF44 IYD EML5 HOXA4 ITGA9 SLC30A9 ECI2 HMGXB3 CHRD RANBP1 ZCCHC3 POC1B PSMD12
WLS METTL6 MGST1 YIPF2 CAPN3 MERTK RPLP2 RNF157 KCTD10 PUF60 CXCR1 AQP6 CEMIP SUV39H1 BCL2L12 CSK METTL15 DOLK PTPMT1 CDC45 ST8SIA5 TBX15 SEMA4F FAM135A CES4A
RCC2 ADPRHL1 PLXNB2 BUB1 MIMS1 GINS1 IDH3B EVL LPIN3 PCMT1 MN1 AKIRIN1 DNTTIP2 GDF7 ZNF34 IRAK1BP1 GNB2 ASMTL PM20D2 RPS6KB1 SHANK3 MXRA8 KCTD20 TZMP1 FOXF1
ALKBH6 PAQR3 ASB6 ZNF70 FBLN1 MYO15B IDO1 E4F1 POLR1C ZNF579 C3orf52 GPAA1 ZBED6 CRYBG1 TSPAN6 ZNF33B FNDC8 GARIN5A POLI TMUB1 MED22 ZNF557 SF3A3 PDE12 TEX26
RPP25L DNAJC22 LRR1 GYPC HTR1D ZNF708 ZNF789 SLC71A1 RPL35 NDUFAF8 SLC35F1 ATP13A2 ZNF763 RASSF3 LYPD6 RPL6 AXIN2 MOCOS USP10 VPS29 SZRD1 IL6ST OPA1 FN3K ITGB4
DMKN GPC4 ASXL3 NEUROD4 RYR1 DCP1A MAT2B RCC1 CHMP6 LYRM4 TTBK1 ZNF614 DGKH AMZ2 REST KLHL36 PRPF38B TNNC1 PTPN21 STON2 SCGB2B2 DGKQ NPY4R EEF1AKMT2 PIH1D1
GPR141 SMIM26 FDXR MT-CO3 NOTCH2NLA CACNG6 FKBP5 ENG NMU NME9 E2F3 CIMIP4 RIOX1 ZNF529 ANAPC13 PHOSPHO1 USP42 XRRA1 ZP3 PABPN1L RNPS1 RPS20 MAK16 PBLD NANOG
SIGLEC1 CDK11A CFAP70 CUL4B AP1B1 SRGAP1 KCNA7 MMP24OS NUP58 SNX31 BCAR3 TMEM38A DCAF4L1 FOXL1 ACOX3 ZNF91 CDV3 CTRC SLC4A9 SUMO2 RIPK2 MAGED1 CENPM SETD4 GXYLT2
ZNF653 MPPED2 RBM27 STAC2 ARID5B PCGF5 TPRA1 SETD6 FANCL EXTL1 SH3GL3 KATNA1 FXR2 TMEM185A EDN1 ELP5 STARD6 STK4 DDI2 CLASRP TIPARP NAA60 ATP10B SLC5A5 CDYL
NUP43 NACA PTGFR ENDOD1 PCMTD2 VWA5A SLC25A5 KANSL3 SH2D2A PRKN PAXIP1 SERPINA11 XIRP1 TRBJ2-3 HYLS1 E2F7 GNAO1 GLI1 TBX10 FAM219B OXSR1 SNX1 C16orf86 PREP B3GALT6
OTOR SYNPO2 KSR2 ADAMTS17 RAP1GAP2 WDR75 PRDM15 TMEM272 FAM53A CILP ARHGEF37 GNG3 BRAP ZCCHC2 CFAP298 EPHX3 RUBCNL DNMT3B TUSC1 MFAP3 NINJ1 RTN4RL1 TGFBI PLK5 KCNIP4
ONECUT1 ELL2 MYRIP PKMYT1 CPM SATB2 TMPRSS15 DDX60 CPEB4 NR1H2 GGN FBXO3 CIB4 ZNF605 LOXL1 WNT10A WT1 FAM221A TMEM150A TMEM186 ARL5C PSMD2 PET100 LYSMD1 SMG6
RHBDL2 MYADM SENP3 BAG4 HS3ST1 LENG8 JARID2 RFLNB BRD3 SNRPD2 NFXL1 CHST12 NKX2-6 PIGB FAT1 ICMT DEMA1 ACAP1 TESC IQSEC1 SCAND3 WFIKKN1 TMEM248 OR2S2 ZNF444
ALG1L2 HORMAD2 UBA5 ACY3 LCTL ARMC6 CMTM3 VSIG1 ACVR1B CTSA SLC30A4 AKT3 KDM1B R3HDM1 SLC1A2 TMEM184A GLIPR1 CAMSAP2 MAP7D2 FAM111B CD109 RPS16 SAP130 PRNP SNX4
EYS ZNF827 PEG3 ARFIP2 TBC1D10A AQP5 CSHL1 MZT2A C1orf216 MLH1 KLHL42 CAMLG UBE2E1 GBX2 H2AC11 ARV1 GPR157 ZNF10 KCNIP2 ITGA10 ASIC3 RIPK3 STXBP3 NAGLU TEAD4
SRBD1 ZNF544 HOMER3 OR6Q1 KIAA0319 DUSP15 THAP2 BCCIP KIF7 FAAP24 TBL3 GABRD MGLL GALNT7 CPSF4 VAMP1 KIF20A CLEC1A CBLN2 KAT2A ZIC4 SESN3 RNF216 TRAV8-7 MED30
PCDHGB1 PIGA LGALS1 CCDC38 STAT5B TMEM217 PWP1 MRPL11 TOLLIP SDHB SLC11A2 MAP4K4 RASD1 TRIP12 SERPINB8 MRTFA ABT1 ESRP1 EHBP1L1 EWSR1 NCOA6 MPND FAM32A CFAP46 P2RX1
CACNB1 RFPL2 DDX24 KCNQ5 BCAN MCM7 MYORG KRABD1 SGCZ TXNL4B EXOSC3 C16orf46 HAPSTR1 GSE1 TAB1 SARS1 KPNB1 POU6F2 DPP3 PCBP2 RIPOR2 SLC9A9 TRIM23 BDP1 IKZF3
PLEKHG1 VWA1 TUB CCT6A PLEKHA7 DAW1 HHAT H2BC15 RASSF1 NDC1 COP1 COG3 GAN ADAM32 XPNPEP2 FSCN1 ABCB1 STIM1 SGIP1 KIF6 RTL10 RAC3 NTS LZIC IL1R1
GJA5 AKR1C3 CENPC NDFIP2 RAB36 HOXA1 GTF2IRD2 PRPSAP1 RALY NTNG2 TMEM161A SLC26A6 NPDC1 CD99 MATN4 SLC3A1 ZNF341 SOS2 MTF2 SRP14 FAAH UQCRQ LRRC32 STRIP1 PLGRKT
MAT1A TBC1D10C APH1B WNT4 ROBO2 LRRC74B TMEM171 DOK2 APOE MINDY1 PRTG RERE ZFP37 SDR42E1 AUH TEPSIN INTS5 UBA52 DMAC2L EGR4 LAT PSORS1C2 NBPF14 CCDC93 SMIM12
PIGY MGP ZNF407 GPR84 URM1 UBA3 GRXCR2 SGMS1 EIF5 ARPC5 WDR1 DNAJC7 SMCP YOD1 TBC1D25 CD1C USPL1 HEMK1 PEX11A C1QB SEC22A YTHDC2 RBBP9 TXNDC17 GPR148
CNST FKBP3 ZNF132 CYTL1 BBS2 C17orf67 NR5A2 DBI MYL6B ZNF692 BDNF POFUT2 TNFRSF4 IGF2BP3 C1GALT1 TPCN2 RESP18 ADSS2 GCNT4 DNAJC12 RFPL1 MAP6 SYT3 PAPPA TNFSF13
SPINK2 ARL11 SEMA3C C1QBP ADRA2B SEPTIN2 APH1A TSR1 CACNA2D3 CTXND1 VIP OSCAR NRL TRPC4 CPNE2 HABP2 TPST1 ECSIT TMEM231 GIPC1 TTLL4 CFTR DBT TRBV6-8 ACAT2
SSTR2 NDUFB11 CMBL PJA2 CDKN3 ANKRD31 LTB4R ORAI3 CBARP ADAMTS19 PPP1R7 BMP2 KRT9 IER3IP1 CAMK2D RUFY3 MYH9 GPN3 DRC4 SHISA8 NXF1 GSDMA PAXBP1 CFAP36 THOC1
CA4 TSSK3 KRTAP19-7 FARSB ANKRD34A PYGO1 CYBB UTP15 SCYL2 ARSK ITFG2 GRB10 FAM114A2 B4GALNT2 TM4SF4 POLR3A CIMIP5 SLC16A6 MTMR12 GMPS CASKIN1 KRABD2 DNAJB5 TMEM91 ANKRD10
VPS4B RLN1 PANX1 SULT1A2 RGS10 SLC46A2 LRRK1 SPC25 ACTR1A TMEM200A HTR7 FURIN OSR2 ERCC6 UBTF ADAMTS9 ZBTB46 INTS4 TRAF3IP3 CMTM4 YTHDF2 ZNF420 SMC4 CCDC68 ZBP1
OR8S1 MAMLD1 ZNF160 CLIP2 CYB5R2 QTRT1 HAUS5 SCG5 GSTM4 GMEB1 RRAGB SERPINB5 NOL6 ZNF93 DCLRE1C RWDD4 PDCD2 SLC32A1 ZNF765 MYO6 PAGR1 DCTN5 NBAS COL28A1 METTL27
IGSF22 ANKK1 ZBTB3 GNAQ COPG2 CSMD1 CARTPT BCORL1 SAPCD1 FBXO8 ANTXR2 DRAXIN PRRX1 TK2 LIPH DHX9 UTY PDXK PPP4R4 TIMM23B CDKN2AIP ZKSCAN2 BATF TAF2 BMF
SPDYC RAB35 SULT1B1 THBS4 ZNF324B PIGS ZFP1 GDF6 KCTD2 DTX3L SLC52A3 NMB LBX2 ALG13 ST3GAL1 GPR61 CENPBD1P ASAP1 ATF4 IBA57 YIF1B MTM1 GPHN ZNF440 SNRPB2
HSPH1 LINC02694 TRAV22 TAFA3 GSTO2 EDRF1 RAB25 CHLSN GALNT8 TCP11L1 CWC22 FNBP4 SYTL2 IQGAP1 TBKBP1 PHGDH KLHL29 KLHL28 LAMB3 MTMR6 CLEC3B UNC79 AOAH DOK1 BORCS7
ATAD5 RPS27 RBM39 MED27 LSMEM1 MARK1 SNAP91 SPINT2 G6PC1 OBP2B COL15A1 CAND1 MGME1 NNMT PHF13 RSPO3 PRR5-ARHGAP8 DNASE2 KRT19 PHAF1 MTIF3 ARMC7 SNX7 DZIP3 HCRT
RUFY1 PNPLA2 CIAO1 ANAPC15 HAUS8 B4GALT4 IFT88 ATAD1 TLE3 APELA TRIM62 PIK3R1 FMNL1 EIF3L VSX1 VRK2 MASP2 ABCC2 SLC35D1 PNPLA6 ADAMTS15 CKAP2L PAFAH1B2 LIG1 DNMT3A
CEP85L SYNDIG1 COL23A1 CTNS TIAM1 NOL11 CPSF2 SLC9A5 KRTAP16-1 CPPED1 MYL12B SRPK3 CBS SBF1 NECTIN2 ABHD17B MCU TMED5 GADD45G IL23A CTSD KLHL27 TASOR2 RNASE3 MAP3K6
COX6A1 TCF7L2 CFAP157 C11orf24 PMS1 TWF2 NT5C2 LRRC69 ENKD1 PDIK1L CD69 FRAT1 PIP4K2C DGCR8 CCN6 CHPF2 MAP2K2 TP53BP1 FBXO47 ZNF43 BRAT1 NR0B1 CA7 STIMATE-MUSTN1 SLC35F6
AMIGO3 COPS9 HLA-DPB1 ERGIC1 SUCLA2 GOLPH3L ANKRD65 LASP1NB AK4 MMUT CD46 ABL2 ZNF783 FLI1 PGAP3 PPM1K ZMAT4 SRGAP2C ZNF92 KIF11 SNURF CBR3 APBB2 SLU7 SUCLG1
DONSON LIPT2 PLXNC1 MYO9B IMPA2 IGLV3-21 MACC1 C1QL1 COPS7A AEBP1 IGLV3-16 IFTAP WASHC2C GSX1 HMX3 PDPK1 CABIN1 WNT9A CNPY3 ACTR8 BZW1 SERINC3 ADAMTS6 MB EID1
SF3B1 FREM3 HMOX2 VPS37B RSPRY1 OGDH MTG2 GJA1 ZKSCAN8 ZBTB35 BMPR1B CCNL1 KMT2E CACFD1 SLC7A2 CPE MDN1 RAX SPATA1 CCDC140 PEX5 IQUB CHIA EOMES TMSB15B
EMC7 ERMARD L3MBTL2 G3BP1 DYRK3 PLA2G6 SMG7 GPRASP3 FRG1 IFT38 JMJD1C OAS1 TCF7 SLC7A6 ARHGEF40 GANC KANSL2 ZNF830 XCL2 PTGS2 NKAPL SYT11 BCL2A1 ZNF76 FAM228B
SLC35E3 TAX1BP3 PAX1 DMGDH HECTD4 BRPF3 RAB3GAP1 MILR1 TRAJ11 FAM228A HECA PIGG ZNF350 ATP6AP2 HMCN2 HAS2 GK5 YBX3 FHL1 GPR176 PDK3 BST2 EPC2 EPHB4 PRIM2
EZH1 NHSL1 TLE6 ADGRF5 KIF18A ZNF718 OR8D1 CBX1 PPP2R2D UNC119 PPP1R13L YDJC PAX7 KIF2A HAPLN1 CNTRL CT62 GCNT1 GPR161 CDK9 CUBN PSTPIP2 MPO MRPS11 LEFTY1
TRIM36 PHYKPL HHATL CEBPZOS TRGV8 RHOB SAMM50 C11orf71 GAPVD1 MND1 DSG2 PRDM8 ASNSD1 LIN28A NOTCH2 CEP63 GDF9 ANGPTL2 BORCS5 CBX7 FAM50B FBXL6 AK5 ADSS1 MRPL23
VDAC1 TREML1 ZNF618 SIK1 CARS1 DGKI RAD1 PNPT1 SLC9A8 OSBPL2 TRA2A CDKN2A WTAP DOCK8 PSRC1 NTM UBE2N UBAP1L SLC35B1 TUFM STAM VMA22 EIF6 SLIRP-OT1 RNF152
AKAP9 CIAPIN1 COA4 ANXA9 ACYP2 NAV1 GLI4 RAD23B ABCC11 ADAD2 SDHD DHX38 DNAL4 OR5B21 ADCY6 DLK2 ZZZ3 NFE2L3 EIF2AK2 ADPRM MEAF6 NPPB RALGAPB ZNF546 SIAH3
ENO1 MBD5 UGT1A5 CCDC15 MTOR GNAT1 MLX SMAGP C5 PSMA1 NR3C1 SPRYD7 XPO7 SPATS2 CEP135 PSCA TMPRSS9 PPP2R3A RHOJ CFAP221 YKT6 MAU2 SET TEF IGHV3-7
TCTN3 CCDC28B SLMAP SUSD1 CNTN2 PGM2 CASD1 GGCX HINFP SMAD4 SERF2 ETFA ZNF226 DNM2 ABHD13 VIPAS39 MRPL51 GHRL ARHGEF4 TM4SF1 REXO1 COASY C11orf96 TIRAP CLEC14A
SLCO6A1 PIEZO1 TXK EPHA10 PLAGL1 PFKFB3 MYO5B RBL2 DLC1 CCL5 IFI27L2 RTL6 XPO5 CLK1 RAC1 MON2 NFKBIE CNTN4 ANKRD22 EIF1AX NEFM YIPF7 MAP3K21 KATNBL1 CDS1
PLEKHA3 DUSP5 IWS1 GAS7 TPST2 COL2A1 HLA-DPA1 ARPIN-AP3S2 C11orf52 PYGO2 GNPTAB ZNF430 DNAH11 SLC36A4 ARRDC3 TADA3 BCLAF1 MLXIPL FRS2 ZNF578 OR4S1 SAR1A SENP3-EIF4A1 SERPINH1 KAT6A
RPS6KC1 MARK3 SAMSN1 ADGRA3 SPTLC1 ZNF18 LRP5L MAB21L4 PRKCI JCAD PRR12 CENPN HNRNPH1 ABCC12 ANKRD53 NLK CUL4A HCLS1 AGAP2 OARD1 LRP12 PRSS12 IL13RA2 SORCS1 NCOA2
HOXD12 IGFBPL1 WFS1 ZNF268 AGPAT1 ZNF721 HOXC5 MED24 ZBED4 SOBP SPAST PPP4R1 SRP68 ABHD12B TBC1D16 NOVA2 BHLHE40 ZNF141 MROH6 CYP39A1 WNT2B CNIH3 SLC2A3 UPK2 TDRKH
PDE6H TAX1BP1 ABHD1 MMP13 TMEFF2 MEX3A SHISA2 GLTP MTCH2 FOXRED1 ATP5MC1 CSPG4 NRIP1 MAPK15 TUBB2A CIBAR1 ARMCX1 MED12 IGF2 SCGN GPR150 GIMAP4 MTFR1L HSPD1 UGP2
OTUD7B CDK13 TASP1 TERF2 UBL3 FOXQ1 ADIRF CLASP2 UBOX5 GASK1A GKAP1 TMEM255B CCDC9 PDZD2 CLIP4 MT-ND4L CCDC141 ATPAF1 CCDC102A SAP30BP EXOC3L4 PTPN23 ART5 RPL13 LRP1B
SLC61A1 CHIC1 PPP1CA ZNF273 RAB3IP ZFAND2B GDPD5 SLC14A2 CENPP FIG4 ZNF432 B4GALT2 PHF3 RNF4 RPL36AL RRP8 CYB5D2 GUCD1 ETF1 AMPD1 NKX6-1 RAB6D ANKRD50 TCL1B ZNF559
ZFHX4 RPS6KB2 RAB43 SLAIN1 SCP2 SMPD2 AVPR1B ZSCAN20 IMPA1 NUP37 COX7B PARL SULT1C2 PCDHGA6 CSNK1G1 DDX6 SLC25A53 LGR4 BRD8 CLPSL2 SLC39A9 ZSCAN10 ECHDC3 PACS2 CPOX
FNDC3A SETDB2 KISS1 UCP3 CRISPLD1 SUGP1 CEP152 PHLDB1 NUDT22 OSM PPARA SLC71A3P ZNF75D AGTPBP1 RAB15 MAPK1 C1QTNF9B GLMN TMEM175 C12orf57 SMC1B RNF114 CBLB SIVA1 GATAD2A
PBK TMEM167B LDLRAD3 CPEB3 COPS7B GPANK1 CHIT1 RASA4 MAPK11 HTRA1 ZNF714 MICOS13 PI16 MDFIC ZNF536 OTP CHODL MCM5 MCM3AP FTH1 MYO1D NRAS TAF1D AIF1L CISH
THOC2 TPSG1 TBL2 VEPH1 TRDMT1 ASB9 NARS1 KANK4 ABCG8 TTF2 THY1 RGS17 PPM1H PDZD11 DEPTOR CCDC63 SUFU PSMC2 NPR1 LYPD5 RTEL1 SLC25A38 HEPN1 POU5F1B GPR6
EPS8 KIF14 CFAP298-TCP10L CETP RBSN NUDCD3 MXD1 MAP1LC3B RALBP1 SRRD ADAM23 PTGER1 ZNF441 TMBIM4 LIM2 ATG9B STOX2 GNA15 NUBPL MACROD2 CROCC USP20 RAB3C BABAM1 SERPINI1
SRPK2 ZNF572 TRIM2 DUSP4 CPNE3 ATG101 SDHAF2 RHOC IL10 RNF19B ZBTB16 MT-ND1 NHEJ1 LHFPL1 RTL9 GPR33 HSPA12A GAS1 TCEAL9 OOEP ACOT1 PTPN14 RIMKLB MYEF2 CNIH2
GRIN2C SYNE4 PRCD PURG TRGV2 ST6GALNAC3 HOMER2 LAMTOR4 PRRG4 RNF32 RPL41 PLA2G4B ZNF654 MSRA CCNF SRPRA SH3D19 RNF34 GAB1 FAM13A MRPL1 DSTN MYO3B SMPDL3A GBGT1
ANKZF1 PLP2 HIVEP1 SKA1 HOGA1 MSMP HEATR4 VPS41 ZMYND8 VSIR ZNF221 FAM8A1 KCNF1 SLC35F3 CERKL PAG1 DUSP28 GDF15 RREB1 ARFGEF1 CNGA3 ALG3 MAP7D1 MYO7B PRG2
RPL18A SIPA1L2 STARD3 ARHGEF10L WAC ATL1 RND3 ZFAT SPSB2 UBAP1 PMVK BNIP3 ZER1 IFT70A PYCR2 DHRS7 TFAP2C TTC23 RTCB SERPINB1 VGF IGFBP6 PRELID3B CNDP2 CEP78
KRT18 SLC16A1 INAVA SORD MAN2A2 LRRC20 MED19 KIF26B KLK3 KLHL13 F7 TRPM8 APOBEC3C KCNK18 ACAA1 ZNF688 HERPUD1 TTLL5 KHDC1 SORT1 SYS1-DBNDD2 SCN1B ARHGEF19 TP53TG5 PHF11
NADSYN1 LUZP1 TNFRSF10A FXYD3 PDGFRB BOD1L1 IQGAP2 CDR2L LYPD3 CENPQ PEAR1 TCEA3 MOCS1 DRC3 TRMT61B HPGD LMBRD1 VCP H2AC21 ARL13B GGA2 TAF9 SLC9A3 ABCC3 VPS16
TMEM82 GJB1 CPED1 ZNF500 MAP2 CNOT4 DDX43 MRC2 HAS3 ZNF354B GLT8D1 MOGAT3 POLR3D MCM8 CCT5 LRP4 VLDLR MAGOHB PGLYRP1 ATP6V1C2 LPGAT1 ASCC3 VAX2 FAM222A TBC1D9B
NUDT2 TRAF2 TRPV2 CHEK2 ZMYND10 BIN2 RPL23A KRTAP2-4 PTPN13 RMP64 RIGI SLC35D2 SULT1C4 FGF9 SYNJ1 GPR101 UNC13A NUP160 ETFDH DFFA RAB11FIP3 GIT2 NANOS1 ZKSCAN5 VASH2
NSUN5 TRIM71 DACT1 CNR2 SRSF7 TOX4 ANKRD61 ELMOD3 PRKACG IQCK HES2 ZC3H12A IGFBP4 LRRC71 SAV1 ATP11B NME6 EMX1 TLN1 RTN1 MRPL12 LYN CALR3 HEXD FOXO1
TSTD2 SEPTIN6 CLDND2 MLLT11 OR8B12 SMAD2 H2BC18 DMBT1 SPAG1 PHF7 RPL12 FBXO34 FAM169A LTA4H TIMM13 CAB39L UHMK1 CCSAP RGS16 ZAP70 SLC25A37 NETO1 ERVK3-1 EXOC3L1 CANT1
MAGED2 ZNF263 CNKSR1 VHL NBPF3 NFATC4 AP3M2 ZNF74 DUSP6 G0S2 ZNF346 XKR6 RPS12 ITGA5 PDRG1 ZC4H2 VWA3B TFG HINT1 C12orf60 GBP5 ZDHHC21 ANKH DCLRE1B STK10
BOC TSLIG3C C14orf39 MYPOP COMT TEX52 GON7 RPAP2 KDM6A SDHAF4 SPECC1L SAMD11 ACOT13 PMF1 RAPGEF5 KMO HLCS ESPNL SLC25A28 TTC39B ACADS SHISA3 CLHC1 ANAPC7 JAM2
SIDT1 FKBP15 ANKRD18A PFDN2 PDE11A GPR151 MVB12B ATXN2 CTLA4 H2AC6 SEMA5B RHOD PRND GDI1 DEPDC7 RAB12
